Organism: Homo sapiens
Source: KEA3, STRING.bind library
Content: physical partners from STRING

Interacting proteins (117):
NOD2, STAT3, PPM1F, A1BG-AS1, ACTL6A, BRD8, EPC1, MSL3, HSPA9, WDR5, HSPA1L, CARD11, TAB3, TRAF2, HSPA8, IRAK1, PRKCQ, DLG5, UBC, ZZZ3, SMAD6, EP400, NOD1, POLE4, LNX1,
MBIP, HSP90AA1, PDPK1, DR1, TAB2, RPS27A, TRAF6, HSPA5, IRAK4, MYD88, CASK, EDARADD, DMAP1, TADA3, BIRC7, DUSP14, NR2C2, TLR3, GRID2IP, BIRC6, TRRAP, BIRC8, DNAJA1, SGF29, TLR4,
IFIT5, TNFRSF1A, RUVBL2, USH2A, CHUK, MAPK8IP3, KAT14, KAT2B, MEAF6, HSPA1A, CLTC, MAPK8IP1, MORF4L2, BIRC2, MORF4L1, UBE2V2, MALT1, KAT8, CDC37, RAF1, ING3, IGDCC3, UBE2V1, POLE3, PATJ,
YEATS2, CYLD, FLNA, TAB1, TAOK2, YEATS4, ACTB, MSL2, FKBP5, KAT5, TAOK1, IKBKB, USP18, CAMK2A, MSL1, IRAK2, HSP90AB1, RUVBL1, RIPK2, KAT2A, CD14, UBBP4, UBB, EPC2, SGK3,
MAGI3, RIPK1, UBE2N, MAP3K3, TNF, PDZD2, FGFR3, CALM3, TICAM2, XIAP, LY96, BIRC3, BCL10, TRADD, TICAM1, MRGBP, IKBKG

Kinase: MAP3K7 (mitogen-activated protein kinase kinase kinase 7)
